Organism: Homo sapiens
Source: ChEA3 tissue library, breast
Content: genes co-expressed with the factor in samples of this tissue

Co-expressed genes (300):
BIRC6, ALMS1, MGA, CEP350, CEP192, INO80D, ZBED6, ZNF451, PRR14L, USP34, ERCC6L2, WDFY3, HERC1, ASH1L, RNF169, DMXL1, ZBTB37, PSMD10P1, ZNF407, KLHL11, LRBA, HAPSTR1, SMG1P3, RO60, ATAD2B,
ZFX, ELK4, RLIM, PLCG2, SETX, RANBP2, SMG1, VPS13D, RBM12B, TULP4, UBN2, PHF3, FNIP1, PHC3, RIF1, HELZ, ATR, NSD1, POMK, USF3, MTRNR2L8, VPS13C, CLOCK, SMG1P1, TAS2R64P,
NOTCH2NLA, MKLN1, DICER1, VCPIP1, RALGAPA1, RP11-17E4.1, DOCK1, TAS2R50, RANBP17, BLTP1, SP3, RP11-506H20.2, CCSER1, VPS13B, ZNF91, MIB1, ARID2, MAP3K2, UBR3, FRYL, BRWD1, RP11-39E3.5, TAS2R13, THADA, TRIP12,
HECTD1, SYNE2, MCM9, CDC42EP3P1, AC092881.1, BNIP3P40, DYRK1A, H2AC16, RP11-767L7.2, CPLANE1, ZNF507, ZNF518A, GDAP2, MDN1, NF1, PTPN4, DMXL2, XRN1, VPS13A, ZC3H11A, CTD-2339M3.1, ATG2B, PTAR1, H2AC20, SCAF8,
ZNF510, NHLRC2, TAOK1, PATJ, SLC2A3P4, HIVEP1, DGKH, USP9X, RP11-274B21.1, EDDM3CP, CREB1, APC, NR2C2, TET2, ZBTB41, RP11-767L7.1, SPICE1, ATF7IP, RICTOR, ZNF484, DDX6, ZNF254, AC003989.4, PTBP3, PIKFYVE,
RP11-95J11.1, BNIP3P8, MDM4, ZBTB24, MTRNR2L11, MYO9A, MED13, RBM15, MACF1, H1-3, TAS2R19, ZNF644, ZNF148, KDM3B, RP11-680L20.1, USP37, ZNF587B, RPS29P22, PPP1R9A, RP11-553D4.2, NEBL, DNAH14, TRPS1, HEATR5B, ZNF33A,
LTN1, DOP1A, ANKRD17, CHD6, H4C5, STAM2, B3GALT2, ICE1, ATXN7, EPS15, SBNO1, ZMYM2, MTRNR2L1, TOR1AIP2, AFF4, TMEM14EP, BRCA2, H2AC14, CHD9, DENND4C, RP11-72B4.2, CBX5, ARHGAP5, UBR2, GAPVD1,
ZNF260, USP24, RP11-1023L17.1, ACTG1P21, COX5BP3, ASXL2, H3C11, TET1, MTRNR2L12, STX17, LATS1, LNPEP, XPO4, ARFGEF2, ZNF292, ZNF808, ZZZ3, SMCHD1, RP11-317B17.4, RGPD8, PPP6R3, ZNF252P, RAB11FIP1P1, PIK3C2A, ASCC3,
PANK3, GAN, UBR5, H2AC13, NFAT5, SPG11, ARHGAP12, SP1, USP6NL, NIN, AQR, ZMYM4, TAS2R18P, AFG2A, H1-5, CDK13, RELCH, TBC1D5, SMG1P4, CTC-250P20.1, ERBIN, ZNF736, STAG1, RP11-311B14.1, BMP2KL,
AP000769.1, TOGARAM1, MTRNR2L6, NCOA2, CLASP2, RAPGEF6, BCLAF1, PLLP, NBAS, LIN7C, TAF1, SENP6, ZNF398, BMPR2, CARMIL1, WAPL, AKAP11, KMT2C, TASOR, SACK1A, TAS2R31, NDUFS1, RBBP4P2, MTND1P21, H2AC12,
LRP6, TBL1XR1, CCNT2, RP11-673D15.7, CHD8, ZNF708, DNAJC13, NIPBL, H2BC7, SNX27, PARGP1, PHF20L1, MON2, MED23, RC3H1, AGO2, H2AC21, SLF2, RP11-575G13.2, PDS5A, ZDHHC21, MRPL57P8, MAP4K3, RP11-180P8.4, PDHA1P1,
PRKDC, RP11-473O4.1, RP11-491H9.4, H3C7, ATM, REV3L, MTRNR2L10, NBEAL1, H2AC7, RP11-759L5.2, REST, TASOR2, HIPK3, DDX17, OTULIN, WDR7, MTRNR2L13, UTRN, PPP2R3A, ZNF652, ATL3, H1-2, RP11-556O9.4, RP11-144O23.22, INPP4B

Transcription factor: ZNF460 (zinc finger protein 460)
